Organism: Homo sapiens
Source: Harmonizome dataset CCLE Cell Line Gene Expression Profiles
Set type: cell line
Association: gene-cell line associations by differential expression of gene across cell lines
Measurement: gene expression by microarray

High expression (750):
DNAAF11, EPN2, NTN1, TSSK3, UBE2W, TMEM102, NLRP13, PITPNM3, CHMP1A, SPRN, ZNF414, TMEM105, SLC34A3, SPACDR, DUS2, VSTM2L, AVPR1B, CTDNEP1, SHPK, NLGN2, TSPAN31, FCN3, SGSM2, LOC339807, PIP4K2C,
NPHP3-AS1, CHCHD2, KIRREL3-AS3, IDH3G, TBK1, PSKH1, NEK2, PRSS36, G6PC2, NLGN3, ACP4, CACFD1, ZFAND1, TMEM53, ASAP1-IT1, SPAG7, DSCAML1, AQP7, MPRIP, ACADVL, EVI5L, CLDN7, COG4, TNK2, ABR,
LOC100133461, CRYBB3, AGRP, LMOD2, SDS, TFEC, ACTL7B, ADM2, COPS5, OR7C2, TNK1, ATP6V1C1, DRC4, ADAMTS13, LLGL1, CDK10, EXD3, GPT, CIMAP1D, CAPZA2, CDX4, FLJ32154, PRR11, TRPV1, SMYD4,
GNS, TMEM250, APOL5, LOC100507140, GUCY2D, GPR62, HMGCL, MAJIN, NIPSNAP1, LRRC3, ZNF740, ELOC, PKD1L2, PRX, GRIN1, NOVA2, LRRC43, NXNL1, APRT, ATXN7L3, CABP4, GUCA2B, NLRP6, IL1RAPL1, OPRD1,
PLD2, PRR30, USP25, LINGO3, ATP8B3, CALHM3, SLCO4A1, TMEM213, SFTA2, TSLIG3C, VSX1, WFDC3, CHD3, TJP3, FER1L4, RPL13P5, PDE2A, IGBP1, FLJ40288, DDA1, TAF1, OS9, LOC171391, GPR78, MAPT-AS1,
NDOR1, LINC01599, GCGR, FAM186A, RBMX2, PIGL, SUN5, MAP1LC3C, ARRDC2, GSG1L, PRSS58, LOC100128653, CD209, KCNJ5, YWHAH-AS1, CDK4, B3GNT3, TRAV8-3, OXER1, E2F4, ADAD2, HCAR1, FFAR1, VCPIP1, RFX1,
EFR3A, C14orf180, SLC25A5, C22orf31, P2RY4, KCNK16, MMP15, AGAP2, PBDC1, OR2C1, KRT78, P2RX4, FLJ30679, RPH3AL, BAIAP3, RAB12, SRSF9, PAGE5, ARSD, ACBD3, FRMD1, RBM41, FUT2BP, USH1G, SIRT6,
ANKRD11, DNASE1, RPL23, LPCAT1, MUC16, CSPP1, MAPKAPK3, C19orf18, PHETA1, OPN4, SPATA3, B3GNT6, PLEKHH3, PLCB3, CHRNG, ZBTB10, MIR1-1HG, APOA5, PNLIPRP1, CIROZ, VWA3A, DOCK6, DSCR10, CWC25, MAP3K10,
SEC61G, LOC100652999, PNMA3, EOLA2, YIPF2, DNAH1, MRPS28, KIF4A, CXCR6, TMPRSS6, CHRNB2, D2HGDH, CHIA, GAPVD1, TMEM187, BORCS6, C20orf181, WFDC8, CCDC60, MYL3, SEBOX, TAF1C, UTS2R, POM121L12, IL27,
PKD2L1, MRPL37, LY6G6F, TRIM56, LOC653160, CST9, STX10, ZNF865, TIPE1, MYO9B, ASMTL-AS1, SMTNL1, NKX2-8, GAS2L2, CNOT11, NEK6, LINC00523, SH2D3A, NAPSA, ZNF598, EFCC1, LINC00482, PIK3R2, BTBD8, GALR3,
SPACA4, PRR35, PANX2, PGLYRP1, SLC25A11, HIPK4, CGN, PTH2, MAP2K7, ECHDC2, BBS2, PTGER1, MRGPRG-AS1, LAS1L, CIAO2B, IGHE, MASP2, PRDM8, DRG2, PFKFB1, NTAQ1, LRRC71, NMRK2, CDH3, PSPN,
HEPACAM, AZIN1, HYAL2, KHDC3L, OOEP, ARHGEF15, GTPBP6, ZSCAN10, GP9, LOC100506571, TBC1D26, MPV17L, IL38, RAB3GAP1, LYZL6, ALX4, TIMM29, CLMB, SPTBN4, MYBPC3, KDF1, KLK14, SKAP2, ACTG1, CDC14B,
CRYAA, LOC283335, DOC2A, TRPC6, ZNF449, NPC2, HSF4, KIAA0753, MESP2, LOC100506504, SHOC1, CLDN4, BARHL1, ANKRD19P, CDKN2A-AS1, SYNDIG1L, GJC2, LANCL2, MUC5B, CABP2, HTR3B, NSUN6, DNAH2, TTC36, ZNF587,
THOC2, CRYBG2, YIPF6, LRATD2, LINC00092, LOC338963, PACSIN1, FAM50A, NEURL1, SHBG, PRDM12, STK25, GRM4, ATP2A1, EIF5A, WFDC10B, MVB12A, IQSEC2, NCOR2, ANKRD24, NOXA1, RBBP8NL, ADAP1, LOC100134368, TTC19,
RAMP3, MTAP, ATRX, HTR5A, PITX3, AOC4P, KCNG2, EMC6, ZFAND5, SLC12A9, C11orf86, NLRP12, NSUN2, ASB10, TMED8, AMN, C8orf74, KHDC1L, RAB2A, APOA4, CYP2A7, RHOF, ADAMTS16, PTCRA, MLYCD,
BABAM1, LAMB2P1, KRTCAP3, C9orf50, ADAMTS12, FCSK, HRH2, CHTF8, KIR2DL3, SLC26A1, TPSAB1, CSH2, SPSB2, TNFRSF18, TMEM51-AS1, EFHD2, KIAA1614, IGLV3-1, GUCA1B, LOC100130987, MAP7D3, IGLV4-3, C16orf46, GNB1L, EGFR,
MMD, MFSD6L, CTBP1, RGS8, COL11A2, TTLL10, GLOD4, PDE4C, ZNF837, DHX33, CAB39, SHMT1, KIF25, FGD6, GJD3, WIPF2, IWS1, LKAAEAR1, SSTR3, GGN, BCL10, PIGQ, DTX2P1-UPK3BP1-PMS2P11, TOM1L2, B9D1,
ZNF683, TRUB2, FBXL14, FAM199X, LPP, COX7B, RSPO1, TSR2, SLC25A39, GML, CHRNA4, CCT8L2, PLIN5, NACC1, MCHR1, ZBTB20-AS1, FIBCD1, GPR17, SYT7, AATF, ZNF710, RPL3, UCN3, CCNP, OFCC1,
KCNC3, NUP62CL, GPT2, GALNT9, GIGYF1, ALPI, CCR4, YJEFN3, TAAR5, C3orf22, PROZ, TES, AHCYL1, ZBTB46, MIP, HOXB1, CBY2, ESRRB, NEU2, KDM4A, USP22, SLC25A48, NYX, AAMP, CACNA1I,
C10orf53, NTN3, ACTRT2, IL37, SLC22A31, APOBEC1, DSG1, KLHDC4, HDAC5, ACTR1B, SSBP4, PNCK, CCDC9, POLL, NOBOX, SCO1, KMT5C, HAAO, PITPNM1, SYCE1L, SLC22A7, MKRN1, CYMP, SLC13A4, ZNF217,
SLC6A11, PADI1, RNF212, ARL14, CCL24, B3GALT4, KDM6B, AVL9, CDH22, SSPOP, CEMP1, ZNF76, CIT, RNPEPL1, KCNK4, C9orf163, TCF25, LOC100506813, WNT7B, HSPA12B, GNLY, LYNX1, CDHR2, TPSD1, FASN,
OMA1, LY6D, CCDC70, TPSG1, ATG9B, ABCB7, IGDCC4, ARFGEF1, MYO7A, WFIKKN2, DKKL1, PRDM11, PNPO, CFAP45, STX1B, CCDC116, PNMA8B, BRD9, RNF151, CHMP2A, DUSP13B, MOGAT2, PKN2, MRPS17, NHERF4,
C1QA, PPP1R12C, SHISA7, LRRC41, ADARB2-AS1, RNF215, UPF1, ZMYM3, STAU2, KCNF1, CACNA1H, MLN, HIBADH, RAX, VENTX, LOC255654, ZNF341, FHIP2B, NPBWR1, EPHB4, LOC148696, RCC2, DVL1, TEX22, ZRANB2-AS1,
MORF4L2, CRYBA4, RPL13A, GET4, HK3, CIDEC, LOC100507403, FAM181A, LRG1, TAMALIN, TSC22D3, CRIP3, DRICH1, CSNK1G2, ZSCAN1, GIPR, PRM3, TROAP, CD40LG, PRSS50, TSHB, ADRB3, EXOC3L1, DAGLA, DES,
MUTYH, MAP2K3, IGHMBP2, CALHM2, AIRE, DKC1, SLC23A3, FAM9B, ASPH, HOXA3, UBR5, AA06, AKAP3, CCDC42, PRLH, BAHCC1, BRK1, NPEPPS, HPGD, LIMA1, ADIPOR2, NFRKB, MPV17, ADGRB1, EPHA10,
CIITA, RALB, SRRM3, NKRF, DYNC1LI2, TSPO, ART1, KCNQ2, GPR45, PRODH, CRCP, RITA1, PAK6, CBARP, C1orf210, PTPRH, SLC7A4, ENKD1, LOC100505835, REM1, ARHGEF16, SPATA9, SUMF2, ATP1A2, DDX54,
TRAPPC5, ZP1, TGM4, GATA1, MDFIC, MIEF2, HIGD1B, ARVCF, AQP2, ODF1, OR2L1P, FTCD, LDHD, PRR14L, SPRR2G, SCNN1A, LEMD1, SIGLEC9, ANGPT4, SAMD10, HHLA1, KCNK1, MAP3K19, TMEM239, FOXD2,
ZNF446, FOXN4, PRRC2B, PIGR, RHD, RNF149, ZNF335, DRC3, DSTNP2, TNFRSF25, HOTAIRM1, PNPLA7, PMP2, DNAJC7, ERVW-1, SLC34A1, FLJ23867, PSMB6, GALR1, CLPS, CDC20, REC114, DDX43, SKIC2, MSL1,
PRM2, TBC1D21, IGF2-AS, LOC100128374, PRDM10, MUC5AC, SUDS3, TM4SF18, TMEM256, MORN1, GABARAPL2, DRC1, MRPS10, KRT35, ESPNL, GAL3ST3, DNAAF8, GPR31, MNMIP1, HDHD3, SPTB, TEKT5, TMEM61, USHBP1, CRB3,
GRB7, ACAD10, GFOD2, ARF5, KCNK7, PHYHIP, HMGB3, RGL3, TNXB, LMTK1, RNASE3, DNAAF10, CNTROB, LOXHD1, PRRG3, SFXN5, PP14571, FGF6, C12orf76, KIF13B, RTEL1, CEP164, TENT4A, ITPRIPL2, TMEM190

Low expression (363):
MFAP3, LYSMD1, ANKRD16, PRPF18, VPS13B, EPM2A, ZNF689, NEK1, WDR41, IFT70A, HYAL6P, PHF20L1, ZC3H14, CYP7B1, DNAJC24, MRPL1, AZI2, SGTB, CGRRF1, WDR25, ZNF410, GRIA2, ZKSCAN3, H3-3B, VPS33A,
CHAMP1, STAG1, ENY2, PPIL1, ZNF283, FBXO9, SUV39H2, PCBP2, BRSK1, EHHADH, LIN37, FBXO38, DDX46, IRAK1BP1, NAP1L2, RNF139, UBXN2B, IGLV3-25, AP5M1, EXOSC10, CEP135, STIM2, UQCC1, ESD, LOC643072,
SAMHD1, TAF2, ERAL1, TXNL1, KCTD20, KLHL20, INSM1, EDARADD, TXLNA, TTC33, MINDY3, KATNBL1, TCEAL7, HEXA-AS1, VMA12, CHSY1, EYS, MAPDA, ZBTB21, HIGD1A, OR12D3, RBM22, CLEC12B, RWDD1, YTHDF3,
SRFBP1, RARB, UBE2D2, RBM17, NUDCD1, UBE2B, POLR2K, MTERF3, CMAHP, UBIAD1, GNL2, THTPA, KIN, RNF32, ZMYM6, FBXL3, SLC35A4, ZSCAN26, SRSF3, RPP38, GDI2, RCAN2, ELMO2, PIGH, DCLRE1C,
ADAM12, CGGBP1, BLOC1S2, ZKSCAN7, RBM45, APC, BID, PAK1IP1, RALGAPA1, DERL1, PITRM1, SUGT1, ARL3, PIBF1, SRSF6, LOC100505811, ZNF252P, MEA1, SF3B4, TCHH, EPYC, DOHH, WASHC3, ARV1, DBR1,
URB1, TAF3, TXNDC15, C1orf159, SETMAR, SAMD13, COMMD1, FBXW11, RAE1, SLC26A2, TIMM21, SLITRK5, EML5, PIAS1, DYNC1LI1, KBTBD6, DEFB132, NIPA2, SAP30L, SF3A2, OTUD6B, DDX25, PUDP, RBL1, SAFB2,
RPS27L, MCMBP, ACP2, NDUFA6, EIF1B, AHI1, RAD17, WDR7, ZNF225, SENP6, THSD7A, ZDHHC6, OXNAD1, FTL, TRDMT1, INO80E, ATP6V0A2, OSGIN2, RSU1, WTAP, LLPH, NOM1, BBIP1, CEP85L, LOC93622,
ELMOD2, CFAP57, MGAT2, ZNF7, DDHD1, PRKACB, ARB2A, NSMCE2, ABHD13, PRCC, MTFMT, ATP5F1C, FEM1B, LGALS8, NAPA, GMFB, RNGTT, RNF19A, ZKSCAN8, AP5S1, PPHLN1, PPEF2, MEIG1, ZNF655, GNPAT,
ATP11B, OXCT1, FKBP3, MCM9, CHRAC1, LHX8, TRIM52, ANKRD46, HPS5, GCFC2, CSGALNACT2, CILK1, DTWD1, CDC123, CYB5R4, CCDC126, CATSPERE, SEC11C, MSH3, G6PC3, IL1R2, DCTN4, CSTF2T, LYRM4, KLHL21,
UBXN2A, ZNF45, PCGF5, C6orf62, RCBTB2, AGBL2, NELFCD, UBR7, SYNC, ZBTB14, COPB1, ANAPC10, C3orf38, METTL6, KDSR, LMAN1, FAM204A, MTNAP1, PCBD2, ARG2, MMP3, USP42, ATF7, ZNF213, NOP14-AS1,
PIGW, EIF3J, SPCS2, UBA5, RNASEH2B, STXBP5, CORO2B, KANSL2, LY6G5B, PROX1, CUL1, C18ORF21, NGDN, ANGPT2, BROX, GTPBP4, FKBP2, PHYHIPL, CSMD3, DGCR11, ZNF417, RAD51D, HAUS2, IBA57, MYOCD,
PRMT5, SNIP1, NRM, FAM221A, LINC00470, TEX261, SPRTN, LOC401068, AMD1, GFM2, ALG9, SIRAL1, BBS9, SYF2, HAPSTR1, USP6NL, CAPN7, TAFA2, RANBP2, PPP4R3C, ST7L, RFESD, HSCB, GPR155, EXOG,
MYNN, RAB11FIP2, ACSL1, KBTBD4, RAVER2, DACH2, MYO19, RGS13, TMEM232, EEF1E1, EBAG9, PSMF1, TBC1D4, RAB3C, CCM2L, LOC400958, ZNF33B, TTPA, SS18, MARCHF1, FBXO30, FLG, ASPN, ARID2, SEL1L,
TRAPPC13, SMAD2, CAPRIN1, AAAS, MACO1, PSTK, MAGEB18, EIF2B2, PSG11, PAQR9, GABRG3, TMEFF2, SKIC8, POLG, PGGT1B, IL13RA2, TADA2B, CAMKMT, DMTF1, TINF2, UBL3, METTL21EP, PSMC4, ZNF227, TIMM10B,
PGBD1, KCND2, SEC61A2, MYDGF, IKZF5, TRA2A, ROBO3, TRPM7, CYP27C1, SERPINI1, ASCC3, HNRNPDL, VPS45

Set: HCC827GR5
cell line derived from lung (Cancer Cell Line Encyclopedia)
